spermatogenic failure 85
Homo sapiens, Alliance of Genome Resources disease annotations

A spermatogenic failure characterized by globozoospermia and reduced progressive motility that has material basis in homozygous mutation in the SPACA1 gene on chromosome 6q15.

Identifier: DOID:0070584
Synonyms: SPGF85
Parent terms: is a autosomal recessive disease; is a male infertility due to globozoospermia
Evidence codes: IAGP association of genotype and phenotype

Associated genes (1):
- SPACA1 (sperm acrosome associated 1): implicated, IAGP
